Gene group: Cytochrome P450 family 3 (CYP3)
Species: Homo sapiens
Database: HGNC gene groups
Identifier: HGNC group 1002
Parent terms: subgroup of Cytochrome P450s (CYP)

Members (8):
CYP3A137P, CYP3A4, CYP3A43, CYP3A5, CYP3A51P, CYP3A52P, CYP3A54P, CYP3A7
